Organism: Rattus norvegicus
Source: Alliance of Genome Resources disease annotations
Evidence codes: IEA electronic annotation

Associated genes (1):
- Tfam (transcription factor A, mitochondrial): implicated via orthology, IEA based on TFAM (Dme), TFAM (Hsa)

Disease: mitochondrial DNA depletion syndrome 15
A mitochondrial DNA depletion syndrome that is characterized by severe intrauterine growth restriction, neonatal-onset hypoglycemia and liver dysfunction, mitochondrial DNA depletion in liver and skeletal muscle, and abnormal mitochondrial morphology observed in skeletal muscle and has material basis in homozygous mutation in the TFAM gene on chromosome 10q21.
Identifier: DOID:0080337
Synonyms: mitochondrial DNA depletion syndrome 15 (hepatocerebral type); MTDPS15; TFAM-related condition
Parent terms: is a autosomal recessive disease; is a mitochondrial DNA depletion syndrome; is a hepatic encephalopathy; is a mitochondrial myopathy
